regulation of prostatic bud formation
Homo sapiens, miEAA, miRPathDB GO Biological process mature

microRNAs (5):
- hsa-miR-4667-5p
- hsa-miR-8089
- hsa-miR-326
- hsa-miR-4700-5p
- hsa-miR-516a-3p
